Disease: anus benign neoplasm
Species: Homo sapiens
Database: Rat Genome Database disease ontology annotations
Description: Tumors or cancer of the ANAL CANAL.
Identifier: DOID:4551
Synonyms: anal neoplasm; anal neoplasms; anal tumors; anus neoplasms; neoplasm of anus
Parent terms: is a rectal benign neoplasm; is a anus disease
Evidence codes: EXP inferred from experiment

Genes annotated directly (1):
- IFNB1 (interferon beta 1): EXP from CTD PMID:12170190
